cation channel complex
Homo sapiens, Harmonizome dataset GO Cellular Component Annotations 2025

An ion channel complex through which cations pass. (Gene Ontology, GO_0034703)

Link: http://amigo.geneontology.org/amigo/term/GO:0034703
Set type: cellular component
Association: gene-cellular component associations from curated gene annotations
Measurement: association by literature curation

Genes (57):
AKAP6, AKAP9, ASPH, ATP2A1, CALM1, CALM2, CALM3, CASQ2, CHRFAM7A, CHRNA4, CHRNB2, CNGA1, CNGA2, CNGA3, CNGA4, CNGB1, CNGB3, FKBP1B, HTR3A, HTR3B, HTR3C, HTR3D, HTR3E, KCNA5, KCNA6,
KCNAB1, KCNK1, KCNK4, MCU, MCUB, MICU1, MICU2, ORAI1, PDE4D, PKD1, PKD1L1, PKD1L3, PKD2L1, PRKCA, PRKD2, PTPRA, RYR1, RYR2, RYR3, SCNN1A, SCNN1B, SCNN1D, SCNN1G, SESTD1, TRPC1,
TRPC3, TRPC4, TRPC5, TRPC6, TRPC7, TRPM4, UNC80
